microRNA set: AAGAUGA
Species: Gallus gallus
Database: miEAA, miRBase Seed family mature

microRNAs (1):
gga-miR-1719
